ZNF121 (zinc finger protein 121)
Homo sapiens, TransmiR v3, ChIP-seq

Level 1: binding at a predicted promoter (90):
- hsa-mir-589
- hsa-mir-3180-3
- hsa-mir-6794
- hsa-mir-4492
- hsa-mir-548s
- hsa-mir-6785
- hsa-mir-3180-1
- hsa-mir-4503
- hsa-mir-92b
- hsa-mir-7107
- hsa-mir-3180-4
- hsa-mir-4695
- hsa-mir-6789
- hsa-mir-6874
- hsa-mir-548z
- hsa-mir-3180-2
- hsa-mir-1225
- hsa-mir-6511a-2
- hsa-mir-5684
- hsa-mir-4479
- hsa-mir-1227
- hsa-mir-4793
- hsa-mir-6859-2
- hsa-mir-940
- hsa-mir-6777
- hsa-mir-3196
- hsa-mir-10396a
- hsa-mir-640
- hsa-mir-4771-2
- hsa-mir-6770-2
- hsa-mir-7-3
- hsa-mir-6529
- hsa-mir-7973-2
- hsa-mir-765
- hsa-mir-6131
- hsa-mir-4758
- hsa-mir-10400
- hsa-mir-1244-1
- hsa-mir-4714
- hsa-mir-6770-1
- hsa-mir-4516
- hsa-mir-6801
- hsa-mir-4731
- hsa-mir-621
- hsa-mir-8089
- hsa-mir-3180-5
- hsa-mir-6879
- hsa-mir-3150a
- hsa-mir-4287
- hsa-mir-371b
- hsa-mir-4521
- hsa-mir-4762
- hsa-mir-6511a-1
- hsa-mir-5697
- hsa-mir-8065
- hsa-mir-191
- hsa-mir-1976
- hsa-mir-3921
- hsa-mir-33b
- hsa-mir-4761
- hsa-mir-6737
- hsa-mir-12136
- hsa-mir-6770-3
- hsa-mir-3677
- hsa-mir-544b
- hsa-mir-345
- hsa-mir-212
- hsa-mir-1302-10
- hsa-mir-3159
- hsa-mir-1290
- hsa-mir-6806
- hsa-mir-339
- hsa-mir-6511b-1
- hsa-mir-2117
- hsa-mir-3202-1
- hsa-mir-425
- hsa-mir-7973-1
- hsa-mir-11401
- hsa-mir-6742
- hsa-mir-922
- hsa-mir-4517
- hsa-mir-6836
- hsa-mir-1301
- hsa-mir-1229
- hsa-mir-132
- hsa-mir-6511a-4
- hsa-mir-6730
- hsa-mir-1302-3
- hsa-mir-3648-2
- hsa-mir-128-1

Level 2: binding at a promoter supported by high-throughput data (26):
hsa-mir-762, hsa-mir-3120, hsa-mir-6859-3, hsa-mir-3121, hsa-mir-591, hsa-mir-593, hsa-mir-499a, hsa-mir-1306, hsa-mir-6837, hsa-mir-6516, hsa-mir-6844, hsa-mir-586, hsa-mir-3909, hsa-mir-5096, hsa-mir-6861, hsa-mir-3680-1, hsa-mir-6866, hsa-mir-1255b-2, hsa-mir-877, hsa-mir-5001, hsa-mir-3618, hsa-mir-624, hsa-mir-3194, hsa-mir-1293, hsa-mir-4448,
hsa-mir-5091
